Set: DESOGESTREL CTD 00007143
Species: Homo sapiens
Database: Enrichr library DSigDB
Set type: genes related to a drug: targets, kinase assay hits, perturbation signatures and literature links
Resource: http://tanlab.ucdenver.edu/DSigDB/DSigDBv1.0/

Genes (30):
- CRP (C-reactive protein)
- LDLR (low density lipoprotein receptor)
- PGR (progesterone receptor)
- CST9L (cystatin 9 like)
- ESR1 (estrogen receptor 1)
- SYCP1 (synaptonemal complex protein 1)
- CCN5 (cellular communication network factor 5)
- PGRMC1 (progesterone receptor membrane component 1)
- CYP17A1 (cytochrome P450 family 17 subfamily A member 1)
- PROS1 (protein S)
- LHB (luteinizing hormone subunit beta)
- CYP11A1 (cytochrome P450 family 11 subfamily A member 1)
- TEX19 (testis expressed 19)
- VCAM1 (vascular cell adhesion molecule 1)
- DDR1 (discoidin domain receptor tyrosine kinase 1)
- HMGCS2 (3-hydroxy-3-methylglutaryl-CoA synthase 2)
- PROC (protein C, inactivator of coagulation factors Va and VIIIa)
- DHCR24 (24-dehydrocholesterol reductase)
- TAF4B (TATA-box binding protein associated factor 4b)
- DPEP3 (dipeptidase 3)
- PAPSS2 (3'-phosphoadenosine 5'-phosphosulfate synthase 2)
- PROK1 (prokineticin 1)
- APOE (apolipoprotein E)
- AKR1C3 (aldo-keto reductase family 1 member C3)
- RHOB (ras homolog family member B)
- CPB2 (carboxypeptidase B2)
- AR (androgen receptor)
- CYP1A2 (cytochrome P450 family 1 subfamily A member 2)
- INSL3 (insulin like 3)
- GMNN (geminin DNA replication inhibitor)
